neurotransmitter transporter activity
Homo sapiens, Harmonizome dataset GO Molecular Function Annotations 2015

Enables the directed movement of a neurotransmitter into, out of or within a cell, or between cells. Neurotransmitters are any chemical substance that is capable of transmitting (or inhibiting the transmission of) a nerve impulse from a neuron to another cell. (Gene Ontology, GO_0005326)

Link: http://amigo.geneontology.org/amigo/term/GO:0005326
Set type: molecular function

Genes (24):
CPLX1, CPLX3, GABRQ, SLC18A3, SLC22A1, SLC6A1, SLC6A11, SLC6A12, SLC6A13, SLC6A14, SLC6A15, SLC6A16, SLC6A17, SLC6A18, SLC6A19, SLC6A2, SLC6A20, SLC6A3, SLC6A4, SLC6A5, SLC6A6, SLC6A7, SLC6A8, SLC6A9
